Organism: Danio rerio
Source: Gene Ontology annotations
Aspect: molecular function
Evidence codes: IBA biological aspect of ancestor; IEA electronic annotation; ISS sequence or structural similarity

Genes annotated directly (2):
- chuk: contributes to, IBA | enables, ISS
- ikbkb: contributes to, IBA | enables, IEA

GO term: IkappaB kinase activity
Catalysis of the reaction: ATP + IkappaB protein = ADP + IkappaB phosphoprotein.
Identifier: GO:0008384
Parent terms: is a protein serine/threonine kinase activity
